Organism: Rattus norvegicus
Source: Reactome, Enrichment Map gene sets
Note: members projected from human orthologs

Genes (66):
Skp1, Ube2c, Psma7, Ccna1, Anapc4, Psmd1, Bub1b, Psma5, Psma3, Cdc20, Psmb2, Anapc16, Psmb6, Ccnb1, Psmd7, Mad2l1, Adrm1, Plk1, Ccna2, Anapc5, Psmc3, Ubbl1, Ube2e1, Anapc1, Psmb5,
Ube2s, Rps27a, Btrc, Psmc5, Psmc1, Ubb, Psmb3, Psmc2, Psma1, Anapc10, Cdk2, Anapc15, Psmd12, Cul1, Anapc2, Ubc, Psma6, Psmd8, Psmb4, Cdc26, Psmd13, Psmb7, Psmb1, Cdc16, Psmd11,
Psmd6, Fbxo5, Psmd3, Cdc23, Ube2d1, Psma2, Psmc4, Cdc27, Psmb6l1, Psma4, Psmd14, Fzr1, Cdk1, Psmd2, Psmc6, Anapc7

Pathway: Regulation of APC C activators between G1 S and early anaphase
Identifier: R-RNO-176408.1
